GO term: mRNA 5'-splice site recognition
Species: Saccharomyces cerevisiae S288C
Database: Gene Ontology annotations
Description: Recognition of the intron 5'-splice site by components of the assembling spliceosome.
Identifier: GO:0000395
Synonyms: nuclear mRNA 5' splice site recognition; nuclear mRNA 5'-splice site recognition
Parent terms: is a mRNA splice site recognition; part of mRNA cis splicing, via spliceosome
Child terms with annotated genes: alignment of 3' and 5' splice sites of mRNA (2)
Aspect: biological process
Evidence codes: IBA biological aspect of ancestor; IDA direct assay; IEA electronic annotation; IGI genetic interaction; IMP mutant phenotype; NAS non-traceable author statement

Genes annotated directly (24):
- LSR1 (ncRNA): involved in, IDA PMID:18084028
- LUC7 (Luc7p): involved in, NAS PMID:2529976
- MUD1 (Mud1p): involved in, NAS PMID:2529976
- NAM8 (Nam8p): involved in, NAS PMID:2529976
- PRP28 (mRNA splicing protein PRP28): involved in, IMP PMID:23462954
- PRP39 (Prp39p): involved in, NAS PMID:2529976; IGI with LSR1 PMID:8196608; IBA
- PRP40 (snoRNA-splicing protein PRP40): involved in, NAS PMID:2529976
- PRP42 (mRNA splicing protein PRP42): involved in, NAS PMID:2529976; IBA
- PRP8 (U4/U6-U5 snRNP complex subunit PRP8): involved in, IMP PMID:29487104
- PRP9 (SF3a splicing factor complex subunit PRP9): involved in, IMP PMID:2147224
- SMB1 (mRNA splicing protein SMB1): involved in, NAS PMID:2529976
- SMD1 (mRNA splicing protein SMD1): involved in, NAS PMID:2529976
- SMD2 (mRNA splicing protein SMD2): involved in, NAS PMID:2529976
- SMD3 (mRNA splicing protein SMD3): involved in, NAS PMID:2529976
- SME1 (mRNA splicing protein SME1): involved in, NAS PMID:2529976
- SMX2 (mRNA splicing protein SMX2): involved in, NAS PMID:2529976
- SMX3 (mRNA splicing protein SMX3): involved in, NAS PMID:2529976
- SNP1 (U1 snRNP complex subunit SNP1): involved in, NAS PMID:2529976
- SNR19 (ncRNA): involved in, IDA PMID:18084028; IEA
- SNR7-L (ncRNA): involved in, IDA PMID:18084028
- SNR7-S (ncRNA): involved in, IDA PMID:18084028
- SNU56 (Snu56p): involved in, NAS PMID:2529976
- SNU71 (Snu71p): involved in, NAS PMID:2529976
- YHC1 (Yhc1p): involved in, IMP PMID:12214237; NAS PMID:2529976; IEA; IBA

Complexes and other annotated entities (1):
- U1 small nuclear ribonucleoprotein complex: involved in, NAS PMID:2529976
